Organism: Homo sapiens
Source: GenCC gene-disease validity submissions

Genes (1):
- MFSD2A (MFSD2 lysolipid transporter A, lysophospholipid): strong (autosomal recessive, Labcorp Genetics (formerly Invitae)) PMID:26005865 PMID:26005868; definitive (autosomal recessive, G2P) PMID:26005865; strong (autosomal recessive, PanelApp Australia) PMID:24828044 PMID:26005865

Disease: microcephaly 15, primary, autosomal recessive
Identifier: MONDO:0014660
